Organism: Homo sapiens
Source: Enrichr library Rummagene signatures
Set type: gene sets mined from supplementary tables of open-access papers
Resource: https://rummagene.com/

Labelled down (910):
AARS1, ABCC2, ABCD2, ABCF1, ABCF3, ABHD4, ABL1, ACAA1, ACADVL, ACAT2, ACBD3, ACKR4, ACOT13, ACOT9, ADAM10, ADAMTS2, ADAMTS8, ADAMTS9, ADGRA2, ADH5, ADI1, ADM, ADO, AFF1, AGPAT1,
AKR7A2, AKR7A3, AKR7L, AKT1, ALAS1, ALDH7A1, ALDOA, AMOT, AMPD1, ANGPT2, ANKRD11, ANXA5, ANXA7, AP3B2, APBA2, APIP, APOL1, APOL2, APOL3, APOL4, APP, APPBP2, ARFIP2, ARHGAP1, ARHGAP32,
ARHGEF12, ARL4C, ARNT2, ARPP19, ASCC3, ASH2L, ASPN, ASS1, ATF1, ATF5, ATF6, ATG2A, ATMIN, ATP11B, ATP1A2, ATP1B1, ATP2C1, ATP6V0A1, ATP6V0B, ATP6V1D, ATP6V1F, AURKA, B4GAT1, BACE2, BAD,
BAG3, BAMBI, BBS9, BCAN, BCL7B, BEAN1, BECN1, BEST1, BIRC5, BLCAP, BLMH, BLVRA, BLZF1, BMAL1, BMI1, BMP4, BNIP3L, BPHL, BRCA1, BZW2, C2CD5, C3AR1, CA2, CAB39, CALU,
CAMSAP2, CANT1, CAPN2, CASC3, CASK, CASP7, CAST, CAT, CBFA2T3, CBLC, CBR3, CCDC85B, CCDC86, CCNA2, CCNB2, CCND3, CCT2, CCT5, CD160, CD247, CD320, CD44, CD9, CDC20, CDC25A,
CDC25B, CDC42, CDC45, CDCA4, CDK1, CDK14, CDK19, CDK4, CDK7, CDKN1A, CDKN1B, CEBPB, CEBPZ, CEMIP2, CENPF, CERK, CETN3, CFAP69, CGRRF1, CHAC1, CHAF1B, CHCHD3, CHERP, CHGA, CHI3L1,
CHIC2, CHMP1A, CHPF2, CHST12, CHST2, CIRBP, CIRSR, CISD1, CKAP4, CLDN5, CLDN8, CLIC4, CLSTN1, CLTB, CLTC, CMC2, CMKLR1, CNDP2, CNN2, CNOT4, COASY, COG2, COG4, COMMD3-BMI1, COPB2,
COPE, COPS7A, COX7C, COX8A, CPNE3, CPSF4, CREG1, CRK, CRTAP, CRY2, CSK, CSNK1A1, CSNK1E, CSRP1, CSTF2, CTC1, CTCF, CTNND1, CTSL, CTSV, CUEDC1, CUL7, CXCL10, CYCS, DAG1,
DCAF10, DCHS1, DCK, DCTD, DDIT4, DECR1, DENND1B, DERA, DFFA, DGCR2, DHCR7, DHDDS, DHX15, DIPK1A, DLD, DNAJA3, DNAJB1, DNAJB2, DNAJB6, DNM1, DNM1L, DNMT3A, DNTTIP2, DOP1B, DPH2,
DPYSL2, DRAP1, DRG1, DTNB, DUSP14, DUSP6, DYNLT3, DZANK1, EAPP, EBNA1BP2, EBP, ECD, ECH1, ECM2, EDEM1, EED, EEF1A2, EFCAB14, EIF4EBP1, EIF5, ELAC2, ELAVL1, ELOVL5, ELOVL6, ELP1,
EML3, EML4, EMP3, EN1, ENOPH1, EPB41L2, EPHA2, EPRS1, ERBB2, ERCC8, ERO1A, ETFB, EXT1, FAH, FAM114A1, FAM20B, FANCA, FASTKD5, FAT1, FBXL2, FBXO21, FBXO28, FBXO7, FDFT1, FFAR3,
FHL2, FIS1, FKBP14, FKBP3, FKBP4, FLCN, FLRT3, FLT1, FOSL1, FRY, FUT1, G3BP1, GABPB1, GADD45A, GALE, GALNT10, GAREM1, GBX2, GCK, GCLC, GDF15, GFPT1, GIGYF2, GJA1, GLG1,
GLOD4, GLRX, GM2A, GMNN, GNA11, GNAI2, GNAS, GNB5, GNPDA1, GOLT1B, GPC1, GPR162, GPR42, GPRC5C, GRAMD1C, GRB10, GRB7, GRN, GRTP1, GRWD1, GSTZ1, GTF2A2, GTF2E2, GTF2H5, GTPBP8,
H2BC13, H2BC5, HACD3, HADH, HAPLN2, HAT1, HAUS4, HBP1, HDAC2, HDAC5, HEBP1, HEPH, HIF1A, HIF3A, HK1, HK3, HMG20B, HMGB3, HMGCR, HMGCS1, HMOX1, HPS1, HPSE2, HS3ST2, HSD17B10,
HSD17B11, HSF1, HSPA4, HSPA8, HSPA9, HSPB1, HSPD1, HTATSF1, IARS2, ICMT, ICOSLG, IDE, IDS, IER3, IFNAR1, IFRD2, IFT22, IGF2BP2, IGF2R, IKBKE, IL11, IL13RA1, IL17RB, IL18R1, IL2RA,
ILK, INPP1, INSIG1, INTS8, IPO13, IQGAP1, IQGAP2, ISG20, ISOC1, ITFG1, ITGAE, ITGB1, ITGB1BP1, ITGB5, ITSN2, JMJD4, JMJD6, KAT6A, KBTBD4, KCNJ2, KCNJ6, KCNK3, KCTD13, KCTD14, KDELR2,
KDM1A, KDM3A, KDM5A, KDM5B, KDM6B, KEAP1, KHDC4, KHSRP, KIAA0513, KIF11, KIF20A, KIF2C, KLF3, KLF7, KLHDC2, KLHL4, KRT18, KRT23, KTN1, LAGE3, LAIR1, LAIR2, LAP3, LBR, LDB1,
LFNG, LGALS1, LILRA1, LILRA2, LILRA3, LILRA4, LILRA6, LILRB1, LILRB2, LILRB5, LIN37, LIN7A, LIPA, LNPEP, LPAR3, LPGAT1, LRP10, LRPAP1, LRRC36, LRRC41, LSM5, LSM6, LYPLA1, LYRM1, MACF1,
MACO1, MAGED2, MAP3K4, MAP4K4, MAP7, MAPK1IP1L, MAPK9, MAPKAPK2, MAST2, MBOAT7, MCM3, MCOLN3, MCUR1, MDK, ME2, MEST, METRN, METTL1, MEX3C, MIF, MKNK1, MKRN1, MKRN4P, MLEC, MLLT11,
MNAT1, MOSPD1, MPC2, MPZL1, MRPL12, MRPL19, MRPS16, MRPS2, MRPS7, MRTO4, MSMO1, MSN, MT1X, MT2A, MTAP, MTERF3, MTFR1, MTHFD2, MVP, MXD3, MXRA7, MYBL2, MYCBP, MYL12A, MYL12B,
MYL9, MYO10, MYO1B, MYOF, MYOZ1, NCK2, NCOA2, NCOA3, NDNF, NDUFA6, NENF, NET1, NFKBIA, NHLRC2, NHP2, NIPSNAP1, NIT1, NMT1, NNT, NOLC1, NOP2, NOSIP, NPC1, NPDC1, NPEPL1,
NPTX2, NR2F6, NR3C1, NRAS, NRIP1, NSMAF, NT5DC2, NTAN1, NUCB2, NUDCD3, NUDT9, NUP133, NUP160, NUP205, NUP62, NUP85, NUP88, NUP93, NUSAP1, NVL, OIP5, ORC3, OSBPL10, OVOL1, OXA1L,
OXSR1, P4HA2, PAF1, PAFAH1B1, PAFAH1B3, PAICS, PAK4, PAPOLG, PAPSS2, PAQR6, PARP1, PARP2, PCBD1, PCCB, PCDH17, PCK2, PCM1, PCMT1, PCNA, PDHX, PDLIM3, PDPR, PDS5A, PECR, PEG10,
PEX16, PFKL, PFN1, PGAM1, PGAM4, PGM1, PGRMC1, PHGDH, PHKB, PIGB, PIK3C2B, PIK3R3, PIN1, PIP4K2B, PLA2G15, PLA2G4A, PLA2G6, PLEKHG3, PLEKHH3, PLEKHM1, PLIN2, PLOD2, PLOD3, PLS1, PLSCR3,
PMM2, PNKP, PNMA2, PNP, POGK, POLB, POLR1C, POLR2I, POLR2K, POP4, PPARG, PPIC, PPIE, PPM1D, PPP2R1A, PPP2R5A, PPP2R5C, PPP2R5E, PPRC1, PRCC, PRCP, PRKACA, PRKAG2, PRKRIP1, PRPF4,
PRPSAP1, PRR7, PRSS16, PRSS21, PRSS23, PRUNE2, PSEN1, PSIP1, PSMB8, PSMB9, PSMD4, PSMD9, PSME1, PSME2, PSMF1, PSMG1, PSRC1, PSTPIP2, PTK2, PTPN1, PTPN12, PTPN21, PTPRF, PTPRG, PTPRK,
PTPRO, PTPRU, PUF60, PWP1, PXDN, PXMP2, PYCR1, PYGO1, R3HCC1L, RAB40C, RAB4A, RAD51C, RAE1, RAI14, RALB, RAN, RAP1GAP, RB1, RBM15B, RBM34, RBM6, RFC2, RFNG, RFTN1, RGCC,
RGS20, RGS9, RHEB, RHOA, RIC3, RMC1, RNASE1, RND3, RNF128, RNF31, RNH1, RNMT, RNPS1, RORC, RPA1, RPA2, RPA3, RPIA, RPL24, RPN1, RPS4X, RPS6, RPS6KA1, RRAD, RRAGA,
RRM2, RRP1B, RRS1, RSU1, RTN2, RUBCN, RUSC2, RUVBL1, RXYLT1, S100A13, S100A8, SACM1L, SAR1A, SBF1, SC5D, SCAND1, SCARB1, SCARF1, SCCPDH, SCN4A, SCP2, SCRN1, SDC1, SDHA, SDHB,
SEC14L1, SEC24C, SEH1L, SEMA5A, SENP6, SERBP1, SERPINA5, SERPINE1, SETDB1, SGCB, SGK1, SH3TC1, SHB, SKIC2, SKIC8, SKP1, SLC11A2, SLC15A3, SLC24A2, SLC2A6, SLC34A2, SLC35A1, SLC35B1, SLC35F2, SLC38A1,
SLC38A7, SLC75A1, SLC7A5, SLCO1A2, SLIT1, SMARCC1, SMARCD2, SMC1A, SMC4, SMIM7, SMNDC1, SNRPN, SNURF, SNX6, SNX7, SOCS7, SOS1, SOX17, SOX4, SPAG1, SPAG7, SPATA6, SPON2, SPR, SPRED2,
SPTAN1, SPTLC2, SQSTM1, SRPK3, SSB, SSBP3, ST7, STAB1, STAMBP, STEAP4, STEEP1, STK25, STMN1, STUB1, STX4, STXBP2, SUPT5H, SUPV3L1, SUV39H1, SUZ12, SYPL1, TARS2, TAX1BP3, TBP, TBPL1,
TBXA2R, TBXAS1, TCEA2, TCERG1, TCTN1, TENT4A, TERF2IP, TFAP2A, TFDP1, TFDP3, TFPI2, TGFA, TGFB3, TGIF2, THAP11, TIMELESS, TIMM17B, TIMM9, TIMP1, TIPARP, TLE1, TLK2, TLR3, TM6SF1, TM9SF3,
TMCO1, TMED10, TMEM109, TMEM120B, TMEM140, TMEM144, TMEM147, TMEM259, TMEM35A, TMEM50A, TMEM97, TNFRSF21, TNIP1, TNNI3, TOMM20, TOMM34, TOP2A, TOPBP1, TP53BP2, TPI1, TPM1, TPST2, TPTEP2-CSNK1E, TRAF5, TRAK2,
TRAPPC3, TREM2, TRIB1, TRIB3, TRIM52, TRIP11, TRIP13, TRNAU1AP, TSKU, TSPAN3, TSPAN4, TSPAN6, TSPYL5, TUBA1A, TUBB6, TUFM, TWF2, TXLNA, TXNDC9, TXNRD1, TYMS, UBE2A, UBE2C, UBE2L6, UBE2S,
UBE3C, UBN1, UFM1, USP22, USP6NL, USP7, VAPB, VAT1, VDAC1, VEGFA, VGLL4, VIM, VPS11, VPS28, WASHC4, WASHC5, WDR62, WDTC1, WIPF2, XBP1, XPNPEP1, YBX3, YKT6, YME1L1, ZBTB40,
ZDHHC6, ZFP36, ZFP36L1, ZFR2, ZMYM1, ZNF395, ZNF423, ZNF670, ZNF7, ZNF821

Gene list: PMC9886283-Table1.XLSX-target Module Dn symbol-Module Down
Study: PMC9886283
